# HIBCH

Organism: Homo sapiens
Source: miEAA, NPInter precursor

microRNAs (2):
- hsa-mir-421
- hsa-mir-210
